Gene list: kiss1
Species: Homo sapiens
Database: Harmonizome dataset GeneRIF Biological Term Annotations
Description: KiSS-1 metastasis-suppressor. This gene is a metastasis suppressor gene that suppresses metastases of melanomas and breast carcinomas without affecting tumorigenicity. The encoded protein may inhibit chemotaxis and invasion and thereby attenuate metastasis in malignant melanomas. Studies suggest a putative role in the regulation of events downstream of cell-matrix adhesion, perhaps involving cytoskeletal reorganization. A protein product of this gene, kisspeptin, stimulates gonadotropin-releasing hormone (GnRH)-induced gonadotropin secretion and regulates the pubertal activation of GnRH nuerons. A polymorphism in the terminal exon of this mRNA results in two protein isoforms. An adenosine present at the polymorphic site represents the third position in a stop codon. When the adenosine is absent, a downstream stop codon is utilized and the encoded protein extends for an additional seven amino acid residues. [provided by RefSeq, Mar 2012] (NCBI Entrez Gene Database, 3814)
Set type: biological term
Association: gene-biological term associations from literature-supported statements describing functions of genes
Measurement: association by literature curation

Genes (23):
- AKT1 (AKT serine/threonine kinase 1)
- ITGAV (integrin subunit alpha V)
- MMP2 (matrix metallopeptidase 2)
- SP1 (Sp1 transcription factor)
- NFKB1 (nuclear factor kappa B subunit 1)
- KISS1R (KISS1 receptor)
- TNF (tumor necrosis factor)
- RHOA (ras homolog family member A)
- PTHLH (parathyroid hormone like hormone)
- TFAP2A (transcription factor AP-2 alpha)
- MIR21 (microRNA 21)
- ZEB1 (zinc finger E-box binding homeobox 1)
- RHOC (ras homolog family member C)
- MIR200B (microRNA 200b)
- MAPK14 (mitogen-activated protein kinase 14)
- MMP9 (matrix metallopeptidase 9)
- REN (renin)
- WASF3 (WASP family member 3)
- MIR200A (microRNA 200a)
- ESR1 (estrogen receptor 1)
- CD82 (CD82 molecule)
- KISS1 (KiSS-1 metastasis suppressor)
- CEACAM5 (CEA cell adhesion molecule 5)
